Drug Allergy
Homo sapiens, Enrichr library DisGeNET

Set type: genes associated with a disease
Resource: https://www.disgenet.org

Genes (41):
ABCC2, ACE, ADORA1, ADORA2A, CCL11, CCL24, CYP2C9, CYP4F3, CYSLTR1, CYSLTR2, FASLG, FCER1A, FCER1G, GNLY, GSTM1, GSTP1, GZMB, HLA-B, HLA-DRB1, HNMT, HSPA1A, HSPA1L, IL10, IL13, IL4,
IL4R, LTC4S, MLN, MS4A2, NAT2, NLRP3, POSTN, PRNP, PTGER3, PTGS1, SLCO1B1, TAC1, TBXAS1, TNF, TNFRSF10A, TPT1
